quetiapine
Homo sapiens, Harmonizome dataset Guide to Pharmacology Chemical Ligands of Receptors

A dibenzothiazepine that has formula C21H25N3O2S. (Chemical Entities of Biological Interest Ontology, CHEBI_8707)

Link: http://www.guidetopharmacology.org/GRAC/LigandDisplayForward?ligandId=50
Set type: ligand (chemical)
Association: receptor-ligand (chemical) associations by expert curation
Measurement: association by literature curation

Genes (8):
- DRD2 (dopamine receptor D2)
- HRH1 (histamine receptor H1)
- HTR1A (5-hydroxytryptamine receptor 1A)
- HTR1D (5-hydroxytryptamine receptor 1D)
- HTR1E (5-hydroxytryptamine receptor 1E)
- HTR1F (5-hydroxytryptamine receptor 1F)
- HTR2A (5-hydroxytryptamine receptor 2A)
- SLC6A2 (solute carrier family 6 member 2)
